# isopentenyl diphosphate biosynthetic process, mevalonate pathway

Organism: Rattus norvegicus
Source: Gene Ontology annotations
Aspect: biological process
Evidence codes: IBA biological aspect of ancestor; IDA direct assay; IEA electronic annotation; ISO sequence orthology

The chemical reactions and pathways resulting in the formation of isopentenyl diphosphate, via the intermediate mevalonate. This pathway converts acetate, in the form of acetyl-CoA, to isopentenyl diphosphate (IPP), the fundamental unit in isoprenoid biosynthesis, through a series of mevalonate intermediates.

Genes annotated directly (6):
- Pmvk (phosphomevalonate kinase): involved in, IDA PMID:197206; IBA; IEA
- Hmgcr (3-hydroxy-3-methylglutaryl-CoA reductase): involved in, ISO
- Mvk (mevalonate kinase): involved in, IDA PMID:197206; IBA; IEA; ISO
- Acat2 (acetyl-CoA acetyltransferase 2): involved in, ISO
- Hmgcs1 (3-hydroxy-3-methylglutaryl-CoA synthase 1): involved in, ISO
- Mvd (mevalonate diphosphate decarboxylase): involved in, IDA PMID:197206; IEA; IBA; ISO

Identifier: GO:0019287
Synonyms: Ac-MVA pathway; acetate-mevalonate pathway; isopentenyl diphosphate anabolism, mevalonate pathway; isopentenyl diphosphate biosynthetic process via mevalonate; isopentenyl diphosphate formation, mevalonate pathway; isopentenyl diphosphate synthesis, mevalonate pathway
Parent terms: is a acetyl-CoA metabolic process; is a isopentenyl diphosphate biosynthetic process
